Organism: Homo sapiens
Source: Probes & Drugs

Targets (5):
- ALDH1A1 (aldehyde dehydrogenase 1 family member A1): biochemical pActivity 4.4
- GAA (alpha glucosidase): biochemical pActivity 4.8
- KMT2A (lysine methyltransferase 2A): biochemical pActivity 4.55
- MEN1 (menin 1): biochemical pActivity 4.55
- RORC (RAR related orphan receptor C): biochemical pActivity 7.45

Compound: PD229953
